intestinal obstruction
Mus musculus (genes given as human orthologs), Harmonizome dataset MPO Gene-Phenotype Associations

Link: http://www.informatics.jax.org/searches/Phat.cgi?id=MP:0003270
Set type: phenotype
Association: gene-phenotype associations from phenotyping studies of knockout mice
Measurement: association by various assays depending on phenotype

Genes (14):
AGR2 APC CFTR EDNRB HOXA13 KIT RFX6 SALL1 SLC4A4 SLIT3 SMAD3 SPRY2 STK11 VIPR1
